# amino acid catabolic process

Organism: Gallus gallus
Source: Gene Ontology annotations
Aspect: biological process
Evidence codes: IBA biological aspect of ancestor; IEA electronic annotation

The chemical reactions and pathways resulting in the breakdown of amino acids, organic acids containing one or more amino substituents.

Genes annotated directly (1):
- IL4I1 (interleukin 4 induced 1): involved in, IBA

Genes annotated directly: involved in, IEA (5):
DHTKD1, CRYM, ALDH7A1, PIPOX, GCDH

Further genes annotated to more specific terms (72):
- IVD (isovaleryl-CoA dehydrogenase)
- HGD (homogentisate 1,2-dioxygenase)
- SARDH (sarcosine dehydrogenase)
- ECHS1 (enoyl-CoA hydratase, short chain 1)
- PYCR3 (pyrroline-5-carboxylate reductase 3)
- BCKDHA (branched chain keto acid dehydrogenase E1, alpha polypeptide)
- PRODH (proline dehydrogenase 1)
- DLD (dihydrolipoamide dehydrogenase)
- PPM1K (protein phosphatase, Mg2+/Mn2+ dependent 1K)
- NOS2 (nitric oxide synthase 2)
- ALDH4A1 (aldehyde dehydrogenase 4 family member A1)
- GOT2 (glutamic-oxaloacetic transaminase 2)
- BCKDHB (branched chain keto acid dehydrogenase E1 subunit beta)
- MCCC1 (methylcrotonoyl-CoA carboxylase 1)
- AGMAT (agmatinase)
- ALDH5A1 (aldehyde dehydrogenase 5 family member A1)
- HAAO (3-hydroxyanthranilate 3,4-dioxygenase)
- MCCC2L (methylcrotonoyl-Coenzyme A carboxylase 2-like)
- GCAT (glycine C-acetyltransferase)
- HIBADH (3-hydroxyisobutyrate dehydrogenase)
- AMDHD1 (amidohydrolase domain containing 1)
- LOC101747660 (uncharacterized LOC101747660)
- ABAT (4-aminobutyrate aminotransferase)
- KMO (kynurenine 3-monooxygenase)
- DAO (D-amino acid oxidase)
- MCCC2 (methylcrotonoyl-CoA carboxylase 2)
- HPD (4-hydroxyphenylpyruvate dioxygenase)
- GOT1 (glutamic-oxaloacetic transaminase 1)
- AASS (aminoadipate-semialdehyde synthase)
- HDC (histidine decarboxylase)
- GLS2 (glutaminase 2)
- F1NKG5
- OTC (ornithine carbamoyltransferase)
- GLUD2 (glutamate dehydrogenase 2)
- CBS (cystathionine beta-synthase)
- NOS1 (nitric oxide synthase 1)
- HOGA1 (4-hydroxy-2-oxoglutarate aldolase 1)
- ASS1 (argininosuccinate synthase 1)
- PAH (phenylalanine hydroxylase)
- GLDC (glycine decarboxylase)
- PRODH2 (proline dehydrogenase 2)
- MAT1A (methionine adenosyltransferase 1A)
- ACADSB (acyl-CoA dehydrogenase, short/branched chain)
- GPT2 (glutamic--pyruvic transaminase 2)
- TDO2 (tryptophan 2,3-dioxygenase)
- CDO1 (cysteine dioxygenase type 1)
- KYNU (kynureninase)
- HIBCH (3-hydroxyisobutyryl-CoA hydrolase)
- FAH (fumarylacetoacetate hydrolase)
- SRRL (serine racemase)
- BLMH (bleomycin hydrolase)
- HAL (histidine ammonia-lyase)
- DBT (dihydrolipoamide branched chain transacylase E2)
- AGXT (alanine-glyoxylate aminotransferase)
- AFMID (arylformamidase)
- IDO2 (indoleamine 2,3-dioxygenase 2)
- GCSH (glycine cleavage system protein H)
- CHDSD (chicken D-serine dehydratase)
- NOS3 (nitric oxide synthase 3)
- ACAT1 (acetyl-CoA acetyltransferase 1)
- MTRR (5-methyltetrahydrofolate-homocysteine methyltransferase reductase)
- RIMKLB (ribosomal modification protein rimK like family member B)
- ASRGL1 (asparaginase like 1)
- AGXT2 (alanine--glyoxylate aminotransferase 2)
- SHMT1 (serine hydroxymethyltransferase 1)
- HMGCL (3-hydroxymethyl-3-methylglutaryl-CoA lyase)
- UROC1 (urocanate hydratase 1)
- ALDH6A1 (aldehyde dehydrogenase 6 family member A1)
- ACMSD (aminocarboxymuconate semialdehyde decarboxylase)
- BCAT1 (branched chain amino acid transaminase 1)
- AUH (AU RNA binding methylglutaconyl-CoA hydratase)
- AMT (aminomethyltransferase)

Identifier: GO:0009063
Synonyms: amino acid breakdown; amino acid catabolism; amino acid degradation; cellular amino acid catabolic process
Parent terms: is a amino acid metabolic process; is a catabolic process
Child terms with annotated genes: L-arginine catabolic process (5); L-asparagine catabolic process (1); L-aspartate catabolic process (3); L-glutamate catabolic process (2); L-glutamine catabolic process (4); glycine catabolic process (4); L-histidine catabolic process (4); L-phenylalanine catabolic process (3); L-proline catabolic process (3); L-serine catabolic process (4); L-threonine catabolic process (3); L-tryptophan catabolic process (7); L-tyrosine catabolic process (3); L-ornithine catabolic process (1); branched-chain amino acid catabolic process (18); L-methionine catabolic process (1); GABA catabolic process (2); L-citrulline catabolic process (1); L-cysteine catabolic process (3); trans-4-hydroxy-L-proline catabolic process (1); L-lysine catabolic process (8); D-amino acid catabolic process (2); L-alanine catabolic process (3); L-homocysteine catabolic process (3)
